Organism: Rattus norvegicus
Source: miEAA, GO Annotations indirect mature

microRNAs (2):
rno-miR-27a-3p, rno-miR-27b-3p

microRNA set: RNA polymerase II intronic transcription regulatory region sequence-specific DNA binding (GO:0001162)
